Organism: Mus musculus
Source: Enrichr library KOMP2 Mouse Phenotypes 2022
Set type: genes associated with a phenotype
Resource: https://www.mousephenotype.org/

Genes (24):
Nhsl2, Ggh, Pgbd1, Slc29a3, Mink1, Cep55, Zc3h12b, Notum, Phip, Ilrun, G2e3, Phrf1, Timm13, Sacs, Adnp2, Brd9, Hsd17b4, Snd1, Rnf135, Nhlh2, Trim13, Dop1a, Egr1, Adamtsl3

Gene set: Small Uterus (MP:0002637)
